Relations of Homo sapiens UPF2 in curated interaction databases, through Pathway Commons

UPF2 interacts with ABCF2 (BioGRID) [PMID 15231747]; ACTR2 (BioGRID) [PMID 35271311]; AGPAT1 (BioGRID) [PMID 15231747]; AKR7L (BioGRID) [PMID 33961781]; AKTIP (IntAct/BioGRID) [PMID 23414517]; ALYREF (BioGRID/HPRD) [PMID 12093754, 35831314]; ART4 (BioGRID) [PMID 15231747]; ATP1B3 (BioGRID) [PMID 15231747]; BASP1 (BioGRID) [PMID 35831314]; BLM (BioGRID) [PMID 15231747]; BMI1 (IntAct) [PMID 34316702]; BRD7 (BioGRID) [PMID 30940648]; CALR (BioGRID) [PMID 15231747]; CASC3 (IntAct/DIP/BioGRID) [PMID 18066079, 19478851, 20479275, 22522823, 35831314]; CCNF (BioGRID) [PMID 36114006]; CCNO (HPRD) [PMID 14527413, 15231747]; CDC5L (IntAct) [PMID 20467437]; CDK5RAP3 (BioGRID) [PMID 33961781]; CENPU (BioGRID) [PMID 15231747]; CIZ1 (BioGRID) [PMID 15231747]; COMTD1 (BioGRID) [PMID 15231747]; CYBA (BioGRID) [PMID 15231747]; DCP1A (HPRD) [PMID 12417715]; DCP1B (BIND/IntAct/BioGRID/HPRD) [PMID 15231747]; DCP2 (BIND/IntAct/BioGRID/HPRD) [PMID 14527413, 15231747].
UPF2 interacts with DPF2 (BioGRID) [PMID 15231747]; E4F1 (BioGRID) [PMID 15231747]; EEF2 (IntAct) [PMID 20371770]; EIF1 (HPRD) [PMID 11073994]; EIF3B (IntAct) [PMID 17469741]; EIF4A1 (BioGRID/HPRD) [PMID 11073994]; EIF4A3 (IntAct/DIP/BioGRID) [PMID 18066079, 20371770, 20479275, 22522823, 35271311, 35831314]; EIF4G1 (IntAct/HPRD) [PMID 15361857]; ELAVL1 (BioGRID) [PMID 19322201]; ENO1 (BioGRID) [PMID 15231747]; EPB41L2 (BioGRID) [PMID 35831314]; ESR1 (BioGRID) [PMID 33731348]; EXOSC1 (BIND/IntAct/BioGRID/HPRD) [PMID 15231747]; EXOSC10 (BIND/IntAct/BioGRID/HPRD) [PMID 14527413, 15231747, 35831314]; EXOSC2 (BioGRID/HPRD) [PMID 14527413, 35831314]; EXOSC4 (BioGRID/HPRD) [PMID 14527413, 35831314]; EXOSC6 (BIND/BioGRID) [PMID 15231747]; EXOSC8 (BIND/IntAct/BioGRID) [PMID 15231747]; FXR1 (BioGRID) [PMID 29395067]; FZR1 (BioGRID) [PMID 33306668]; GADD45GIP1 (BioGRID) [PMID 15231747]; GSPT1 (BioGRID) [PMID 35271311]; H2AZ1 (BioGRID) [PMID 35271311]; HBB (BioGRID) [PMID 21145460]; HBZ (BioGRID) [PMID 15231747].
UPF2 interacts with HDLBP (BioGRID) [PMID 36244648]; HMGA1 (BioGRID) [PMID 15231747]; HS3ST3A1 (BioGRID) [PMID 15231747]; HSF2BP (BioGRID) [PMID 15231747]; INTS6 (IntAct) [PMID 17469741]; ITGB1 (BioGRID) [PMID 15231747]; JUN (IntAct) [PMID 25609649]; KIF15 (IntAct/BioGRID) [PMID 26496610]; KRT18 (BioGRID) [PMID 15231747]; LDHA (BioGRID) [PMID 15231747]; LGALS3 (BioGRID) [PMID 35831314]; LGR4 (BioGRID) [PMID 24639526]; LSM1 (BIND/IntAct/BioGRID/HPRD) [PMID 15231747]; MAGOH (IntAct/DIP) [PMID 18066079, 20371770, 20479275, 22522823]; MAGOHB (BioGRID) [PMID 35831314]; MAP1A (BioGRID/HPRD) [PMID 15231747]; MAP1LC3B (BIND/IntAct/BioGRID/HPRD) [PMID 15231747]; MIF (BioGRID) [PMID 15231747]; MMS22L (BioGRID) [PMID 22939629]; MRPL40 (BioGRID) [PMID 15231747]; MTERF3 (BioGRID) [PMID 15231747]; MTREX (BIND/IntAct/BioGRID/HPRD) [PMID 15231747]; MYB (IntAct/BioGRID) [PMID 20195357]; MYC (BioGRID) [PMID 29467282, 35013218]; MYCN (BioGRID) [PMID 35013218].
UPF2 interacts with NCBP1 (HPRD) [PMID 12093754]; NDUFA7 (BioGRID) [PMID 15231747]; NOB1 (BIND/IntAct/BioGRID/HPRD) [PMID 15231747]; NOMO1 (BioGRID) [PMID 15231747]; NOP53 (BioGRID) [PMID 15231747]; NR2C2 (BioGRID) [PMID 30463901]; NTRK1 (BioGRID) [PMID 25921289]; NXF1 (BioGRID/HPRD) [PMID 12093754, 35831314]; PAIP1 (BioGRID) [PMID 22939629]; PARN (BioGRID/HPRD) [PMID 14527413, 35831314]; PDP1 (HPRD) [PMID 14527413]; PHB2 (BIND/IntAct/BioGRID/HPRD) [PMID 15231747]; PITX1 (BioGRID) [PMID 15231747]; PLEKHA4 (BioGRID) [PMID 31091453]; POLD1 (BioGRID) [PMID 16488880]; POLR2E (IntAct) [PMID 20371770]; PRKN (BioGRID) [PMID 35256949, 35509820]; PRP4K (BioGRID) [PMID 35831314]; PRPF31 (BioGRID) [PMID 22939629]; PRPF40A (BioGRID) [PMID 35831314]; PSMD9 (IntAct) [PMID 25009770]; PTBP3 (IntAct) [PMID 22575643]; PUF60 (IntAct/BioGRID) [PMID 25416956]; PYM1 (BioGRID) [PMID 35831314]; RAB2B (BioGRID) [PMID 33961781].
UPF2 interacts with RAB3GAP2 (BioGRID) [PMID 35831314]; RAF1 (BioGRID) [PMID 36244648]; RBM25 (BioGRID) [PMID 35831314]; RBM8A (IntAct/DIP/BioGRID/HPRD) [PMID 12093754, 16452507, 18066079, 19417104, 20371770, 20479275 and 4 more]; RMDN3 (BioGRID) [PMID 32877691]; RNPS1 (IntAct/BioGRID/HPRD) [PMID 11546874, 12093754, 15231747, 16209946, 33961781, 35831314]; RPL13 (BioGRID) [PMID 15231747]; RPL5 (BIND/IntAct/BioGRID/HPRD) [PMID 15231747]; RPL8 (BioGRID) [PMID 15231747]; RPS15 (BIND/IntAct/BioGRID/HPRD) [PMID 15231747]; RPS25 (BIND/IntAct/BioGRID/HPRD) [PMID 15231747]; RPS6 (BioGRID) [PMID 15231747]; RPS7 (BioGRID) [PMID 15231747]; RRP7A (BioGRID) [PMID 15231747]; RSRC2 (BioGRID) [PMID 15231747]; RUVBL1 (IntAct) [PMID 20371770]; RUVBL2 (IntAct) [PMID 20371770]; SAP18 (BioGRID) [PMID 35831314]; SCHIP1 (IntAct) [PMID 20195357]; SERBP1 (BioGRID) [PMID 15231747]; SERF2 (BioGRID) [PMID 15231747]; SLBP (DIP) [PMID 16086026]; SLC16A11 (IntAct) [PMID 28666119]; SMARCA4 (BioGRID) [PMID 35831314]; SMARCC2 (BioGRID) [PMID 35831314].
UPF2 interacts with SMARCD1 (BioGRID) [PMID 26344197]; SMARCD2 (BioGRID) [PMID 26344197]; SMARCD3 (BioGRID) [PMID 26344197]; SMG1 (IntAct/BioGRID/HPRD) [PMID 11544179, 16452507, 18256688, 19417104, 20371770, 35831314]; SMG6 (BioGRID) [PMID 35831314]; SMG8 (IntAct) [PMID 20371770]; SMG9 (IntAct) [PMID 20371770]; SNRNP70 (BioGRID) [PMID 29802200, 35831314]; SNW1 (IntAct) [PMID 20467437]; SRRM1 (IntAct/BioGRID/HPRD) [PMID 11546874, 12093754, 35831314]; SRSF1 (BioGRID) [PMID 35831314]; STAU1 (BioGRID) [PMID 36232890]; SUMO3 (BioGRID) [PMID 15231747]; SWSAP1 (IntAct) [PMID 31665741]; THRAP3 (BioGRID) [PMID 35831314]; TIPARP (BioGRID) [PMID 35439318]; TK1 (BioGRID) [PMID 15231747]; TNNI2 (BioGRID) [PMID 15231747]; TOP3B (BioGRID) [PMID 15231747]; TP63 (IntAct/BioGRID) [PMID 20085233]; TRIM28 (BioGRID) [PMID 29955894]; TRIM67 (BioGRID) [PMID 36215168]; TRIP10 (BioGRID) [PMID 26344197]; TRMT10A (BioGRID) [PMID 35831314]; TTI1 (IntAct) [PMID 20371770].
UPF2 interacts with TUBB2A (BioGRID) [PMID 15231747]; TYMS (BioGRID) [PMID 15231747]; UFL1 (BioGRID) [PMID 32807901]; UPF1 (BIND/IntAct/DIP/BioGRID/HPRD) [PMID 11073994, 11163187, 11544179, 12417715, 12723973, 14527413 and 18 more]; UPF3A (IntAct/DIP/BioGRID/HPRD) [PMID 11163187, 12417715, 14527413, 16601204, 19503078, 20479275 and 1 more]; UPF3B (BIND/IntAct/DIP/BioGRID/HPRD) [PMID 11163187, 12093754, 12417715, 12718880, 14527413, 15004547 and 11 more]; VIRMA (BioGRID) [PMID 29507755]; VPS33B (BioGRID) [PMID 29778605]; WNK1 (BioGRID) [PMID 15231747]; XPO1 (BioGRID) [PMID 26673895]; XRN1 (BioGRID/HPRD) [PMID 14527413, 35831314]; XRN2 (BIND/IntAct/BioGRID) [PMID 15231747, 35831314]; ZBTB48 (BioGRID) [PMID 15231747]; ZFP36 (BIND/IntAct/BioGRID/HPRD) [PMID 15231747]; ZGPAT (BioGRID) [PMID 15231747]; ZNF408 (BIND/IntAct/BioGRID/HPRD) [PMID 15231747]; ZNF44 (BioGRID) [PMID 15231747]; ZRANB1 (BioGRID) [PMID 35944360].
UPF2 is in a complex with ALYREF (CORUM) [PMID 12093754]; DCP2 (CORUM) [PMID 14527413]; EIF4A3 (CORUM) [PMID 16452507]; EXOSC10 (CORUM) [PMID 14527413]; EXOSC2 (CORUM) [PMID 14527413]; EXOSC4 (CORUM) [PMID 14527413]; MAGOH (CORUM) [PMID 16452507]; NXF1 (CORUM) [PMID 11546874, 12093754]; PARN (CORUM) [PMID 14527413]; RBM8A (CORUM) [PMID 11546874, 12093754, 16452507]; RNPS1 (CORUM) [PMID 11546874, 12093754]; SMG1 (CORUM) [PMID 16452507]; SRRM1 (CORUM) [PMID 12093754]; UPF1 (CORUM) [PMID 11163187, 11546874, 14527413]; UPF3A (CORUM) [PMID 11163187, 11546874]; UPF3B (CORUM) [PMID 11163187, 11546874, 12093754, 14527413, 16452507]; XRN1 (CORUM) [PMID 14527413]; XRN2 (CORUM) [PMID 14527413].